dorsal spinal cord interneuron anterior axon guidance
Homo sapiens, Gene Ontology annotations

The process in which the migration of an axon growth cone of a dorsal spinal cord interneuron is directed to a specific target site in the anterior direction along the anterior-posterior body axis in response to a combination of attractive and repulsive cues. The anterior-posterior axis is defined by a line that runs from the head or mouth of an organism to the tail or opposite end of the organism.

Identifier: GO:0097380
Parent terms: is a anterior/posterior axon guidance; is a dorsal spinal cord interneuron axon guidance
Aspect: biological process
Evidence codes: ISS sequence or structural similarity

Genes annotated directly (1):
- LHX9 (LIM homeobox 9): involved in, ISS
